Transcription factor: ZNF44 (zinc finger protein 44)
Species: Homo sapiens
Database: ChEA3, Enrichr query co-occurrence library
Content: the 300 genes that most often appear with the factor in gene lists submitted for enrichment analysis

Co-occurring genes (299):
NCOA3 EGR1 ZNF700 ZNF91 ZNF160 KLHL24 ZNF493 HOOK2 ZNF136 PIGU ZNF823 ZNF440 CTDSP2 ZNF441 ZNF844 TSC22D3 TXNIP ARRDC3 FGFR1 TNFAIP3 COLEC11 ID2 ZNF43 ZNF83 MELTF
PTP4A3 ATF3 PRKCSH FEM1C TP53INP1 JUN CREBRF FOS LCOR LRIG1 PXDN HHAT CHD6 ZNF763 ZNF799 PKN1 CFLAR HECA ZNF14 ZNF292 BHLHE40 SMCHD1 ATOSA GDF15 ZNF506
EFNA2 YPEL2 ZNF528 MALAT1 ZNF433 IQGAP2 ZNF331 DLEC1 PDPK1 ATP8A1 GADD45B BAZ2B ZNF107 ITM2C N4BP2L2 RORA KLF6 ZBTB20 ZNF224 CDKN2AIP SERPINB8 PDE4DIP ZNF615 TMT1A MRTFA
TSC22D1 SATB1 ZFP36L2 ZNF443 KLF2 SMIM29 RSRP1 ZNF439 ZNF117 PDCD4 ZNF564 BTG2 ZNF350 AHNAK DST CITED2 BCL11A ZNF563 ZNF627 FN1 PATJ POLR1G SYNE3 SOX4 ZNF442
RGS2 ZNF84 ZNF571 SYNE2 PLPPR3 OGT JMJD1C NEURL1 ZNF606 ZNF302 ZNF611 THBS1 CCNG2 AURKB ENC1 RICTOR ABAT ANKRD12 NR3C1 CHD2 CSAD TGIF1 RNF213 ZNF701 ZNF254
ZNF682 ZKSCAN1 CLMN DMTF1 BTG1 HBP1 TNS1 AKAP9 SYNE1 SGK1 PGF ZNF600 SYTL2 SORBS2 PIK3IP1 SLFN5 MBTD1 TNRC6B BRWD1 ZNF426 KLF12 SGK3 VCAN ZNF432 ZNF253
MAFB KLF4 CADPS2 NRIP1 DDR2 GATA3 MCM2 FOXP1 ARRDC4 CHD9 NEAT1 RIPOR2 LIMCH1 N4BP2L1 YPEL3 UTRN MAP3K8 KMT2A ZNF430 LRRFIP1 FOXO3 ANKRD36 GATD3 ZNF709 ZNF708
ZNF100 NAV2 PCDHGA5 ZFP30 SLC38A1 MKNK2 ANXA1 KLF9 ZNF468 ZNF431 ZNF680 CIRBP BMF ID1 AFF1 NR3C2 DDIT4 CLK4 IL6ST ZNF451 KANSL1L ZNF268 ZNF85 FANCA SAMHD1
DPYSL2 CPEB4 PTCH1 CELSR1 ABCB1 TCF7L2 MYOF ID3 RUNX1 DUSP12 ZNF266 RABGAP1L ZEB2 MYB TCP11L2 XAF1 NR1D2 ADD3 ZNF33B ZNF101 VSIG2 NLRP6 MXD1 GNPDA1 IRF1
BCL6 CBFA2T2 DAPK1 MDM4 ELF2 ALMS1 MGLL FOSB ZFHX3 STC2 OSER1 EDN1 SELENOP MYO15B RALGPS2 NR4A2 TENT5C ZNF577 ZMYM2 TRAF5 TTC14 IGF1R LONP1 NEDD4L JAK2
ZNF274 ZNF568 HNRNPU ZC3H6 PCF11 INSR ZNF711 MDM2 PELI1 ARID4B ZNF12 ZNF345 ZNF273 USP34 PCMTD2 NIBAN1 PBX1 GLUL SLC7A11 INSIG1 NFE2L3 ZSCAN18 NFAT5 TPM1 H1-0
SMARCA2 ZNF93 ZNF248 ZNF780B POLR1B CPA4 SKIL SLC2A3 BIRC3 SESN1 WSB1 SOX9 JMY MYLIP RNF19A NDRG1 VEGFA IFIT3 RESF1 ZNF655 JUNB ITPR1 NKTR TENT5A
